Organism: Mus musculus
Source: CellMarker 2.0
Tissue: Lung
Condition: Lung Cancer

Marker genes (4):
- MHCII: experiment (PMID 35145525)
- Itgam (integrin alpha M): experiment (PMID 35145525)
- Ptprc (protein tyrosine phosphatase receptor type C): experiment (PMID 35145525)
- Cd24a (CD24a antigen): experiment (PMID 35145525)

Cell type: Conventional dendritic cell(cDC), Lung, Lung Cancer
Cell Ontology: CL:0000990
Papers: Picturing of the Lung Tumor Cellular Composition by Multispectral Flow Cytometry. Frontiers in immunology 2022 (PMID 35145525)
